Transcription factor: NAC020 (AT1G54330) (part 1 of 3)
Species: Arabidopsis thaliana
Database: AGRIS AtRegNet

DAP-seq targets, PMID 27203113 (6171):
AT3G10460, NUDT8, AT4G17565, AT3G33163, AT4G05380, AT5G56560, AT5G46325, AT2G43960, AT2G43610, AT5G21105, AT2G17740, AT2G32315, AT3G19595, AT5G02540, AT1G71140, AT1G70200, AT4G27700, AT1G35050, AT2G29020, AT2G28580, AT4G04090, AT2G07550, DAR2, PEN1, HSFA9,
AT3G59270, AT3G05340, AT5G29560, AT3G14760, AT5G01090, AT1G62320, CYP71B25, EDS5, AT2G36510, AT2G29250, AT3G14380, CRK37, AT4G15061, AT3G46260, THH1, AT4G37030, AT5G41730, AT3G25610, RLP49, AT1G49050, GolS4, AT3G26805, AIB, AT5G48940, AT2G34930,
AT4G31630, AT4G15740, AT4G04480, AT4G22800, EXPA16, BGLU2, ARAB-1, AT3G16555, TIP1;3, AT4G33390, AT1G54550, AT4G11810, FH8, AT5G16235, HSFA6A, GPAT7, ABCI16, AT5G27020, DOR, AT4G06658, AT4G39830, AGL56, TT5, AT1G10090, RSL1,
AT3G32040, AT4G05160, AT3G58720, AT4G06594, AT3G43710, AT2G42480, AT3G26782, AT2G17845, AT3G52350, CBL2, AT3G33070, WNK5, AT1G28720, AT4G34930, SHOT1, MSS3, AT4G14370, AT1G33709, YY1, AT1G47389, Erv1, AT2G07540, ACS, AT3G45540, GRXS13,
AT1G74870, AT2G34820, CYP71B9, AT4G35360, AT4G31020, AT3G01513, GSO2, AT3G61490, GulLO3, AT1G69572, AT4G02090, AT3G29792, AT1G50050, SDR1, CESA9, CHLM, AT4G06630, AT1G19690, AT2G21895, AT5G12420, CYP705A24, AT5G17730, AT5G47818, AT5G55450, ABCB11,
AT5G46200, AT5G66607, AT3G23470, LCR54, PERK11, AT1G04457, NAC050, AT2G05090, MEE45, AT2G24080, DPA4, AT2G04220, AT1G33930, EXPA1, AT2G33160, MSRB6, AT4G24300, IQD3, AT3G55920, AMT1;1, AT4G14743, AT3G30820, AT4G04410, NDF5, AT5G34500,
AT1G54010, KPL, AT5G45085, EMF1, AT5G25340, AT5G66310, AT1G27260, AT5G63130, AT5G03810, RLP54, POK2, GL3, AT3G26250, SSL2, AT1G67000, AT3G20640, AT1G28020, AT1G09370, AT5G56369, COBL5, ABCG18, AT5G14995, XTR6, DGK4, AT2G03972,
AT1G64625, AT5G60710, PSBO2, AT4G39110, GH9B13, BGAL10, AT4G07730, SOB5, CYCD1;1, AT1G49450, PHT2;1, AT1G29020, AT5G57460, MIR168a, AT4G04404, AT2G42730, AT4G26350, YUC5, AT3G51670, AT4G37180, AT1G44180, NF-YB5, AT3G03870, AT1G17160, AT1G17345,
AT5G41250, AT2G29360, AT5G01970, AT2G30230, AT2G36540, AT2G41930, AT1G50470, AT4G12423, AT4G33170, LEJ1, AT5G57070, AT1G06750, AT5G04680, AtMYB103, GGP3, AT4G11950, AT1G05240, MLO13, AT3G13404, LOX1, AT1G32890, FMO GS-OX4, CHX6A, AT2G31460, AT1G57630,
UGT71B8, AT2G35430, XND1, AT4G10500, LAC12, AT1G76250, AT4G31330, AT3G43760, AT5G14602, BGLU3, AT5G53592, AT1G61090, AT3G27865, AT5G61100, SULTR2;1, AT5G61360, AT5G02460, AT1G65875, KCS6, AT2G25640, AT4G23540, AT5G41710, AT2G11950, AT4G19730, AT4G20860,
AT5G44680, AT1G24220, AT1G66900, AT1G67510, AT2G46300, AT1G77770, AT1G48070, AT1G06640, AT3G46540, AT1G78400, AT5G34839, CYP76G1, AT1G80580, AT1G67900, AT1G36260, GUT1, PEX11C, TBL25, AT1G63950, AT2G10589, AT2G40130, NSH5, PNG1, AT3G47180, BST1,
AT4G01533, COB, BT4, AT5G24390, AT4G37250, AT1G04350, RLP30, ABCB7, AT5G16640, UBP5, AT4G31960, AT4G05073, AT1G75290, PUM10, PAP26, CPR5, MYB101, AT1G07030, CYP71B4, AT2G22460, RLP37, AT5G48710, OCT1, SHL1, AT4G21650,
MSH1, AT3G43123, HOG1, AT5G19473, AT5G03668, BOA, RPP13, AT2G38350, KT1, AT5G59100, AT4G36988, AT5G57760, BSU1, AT5G56690, AT1G28930, AT2G29010, ATPXG2, AT2G39980, AT1G44760, NET2C, AT2G41415, AT2G03913, AGP41, AT5G15570, MYB31,
AT5G60010, AT4G23580, FAF3, AT2G40270, SIS3, AT5G09850, AT3G48790, AT3G14960, AT3G05350, AT4G05370, ASY2, PAO5, AT5G45190, AT5G57510, AT1G01390, ZIP4, AT2G26450, CYP81D2, AT5G17120, TPS10, AT5G38386, AT3G18670, AT1G52085, RanBPM, AT5G53420,
CYP712A2, AT1G54200, AT4G35025, AT1G72800, IAA31, AT5G47440, FY, CPK20, HMA3, MYB40, AT3G57965, AT5G38610, BGAL1, AT5G10210, GSTF12, AT1G24270, AT1G76280, GH9B11, AT3G47050, AT1G59675, AT1G08800, AT2G01720, AT1G66990, AT4G23720, AT1G77660,
PLA2-ALPHA, AT5G44820, PPa3, AT5G62627, MYB105, PAP6, AT5G44690, AT1G51790, AT1G21528, AT2G46780, AT5G47225, PDE337, AT5G56810, PLDALPHA3, AT3G26612, AT5G18130, FUT11, AT1G71280, AT3G44755, AT1G22660, AT5G37200, BZO1, AT5G12900, AT3G43524, CYP709B3,
AT5G43620, AT3G12190, AT5G43120, ATAUX2-11, KAC2, AT3G29618, AT2G43235, AT4G26385, AT1G23520, AT3G28412, HSD2, ABCG4, AT3G23510, AT4G01030, AT3G15110, AT4G31010, AT2G14535, AT3G58430, AT5G41840, ROPGEF10, AT5G44540, CHX4, SOS3, AT4G30872, AT3G26580,
AT4G10060, AT4G18920, SAL2, YUC9, AT3G19002, MAPKKK20, RLM1, AT4G34555, NFS1, AT1G05020, RBCS1B, AT3G53640, AT5G36296, AT4G29690, AT5G60680, AT1G12960, AT5G37320, CIP8, UGT73B1, AT1G12180, iqd17, AT5G05220, PP2-B5, AT5G50150, SKIP16,
AT1G29660, AT4G32510, EC1.3, AT4G00236, TUA4, CESA4, AT5G46490, PHB5, AT3G23880, AT3G23090, AT3G46690, GH3.3, AT5G35375, AT5G37550, AT3G43430, ATCHX5, AT2G14510, AT1G49290, AT1G07120, AT3G54000, AT2G36650, AT4G24015, MIR156f, PP2-B15, AT2G15325,
AT2G28660, AT3G45810, CYP707A2, AT5G63710, AT1G35130, TTL2, WRKY20, AT5G55350, AT1G13370, AT1G67270, AT1G42980, TAF14, AT3G23175, AT4G23510, AT1G50580, AT1G03010, AT1G38185, TH8, AT1G03660, AT1G13520, AT5G30269, TBL22, AT1G10880, AT4G33970, AT5G54990,
MLO9, AT2G30830, AT1G65160, AT5G47530, UGT84B2, JAZ7, AT5G61570, AT1G49470, NPH3, AT2G11880, AT1G03515, AT4G06557, AT3G03880, PSAD-1, AT2G38240, AT5G15480, ORP4A, AT3G01322, CHAT, CSLB06, ABCA7, AT3G46700, AT1G67120, BRI1, AT3G16350,
AT5G08480, AT4G31570, AT2G21780, AT4G33565, AT1G48810, U2.6, AT3G46860, CYP705A20, SAC51, AT2G11190, AT4G03975, AT3G58400, TT4, ACS4, AT5G05910, AT2G12320, AT4G00870, AT2G40250, KAS III, PANC, AT4G27900, AT4G28480, FAB1B, AT1G53820, AT3G13600,
AT1G76892, ICK1, AT5G05025, AT2G03460, ADL6, AT1G77932, AT5G57770, ABO6, MIR165b, KAK, AT3G25570, TET9, MIR864, AT1G74458, AT5G05320, AT3G29153, GER1, AGL103, ICR1, AT4G21640, AT5G47360, AT5G24370, CKI1, NAC103, AT3G45253,
AT5G27043, AT1G59453, AT2G19290, AT2G25360, AT3G02670, AT3G47660, AT2G29280, AIRP1, RALFL19, AT1G22160, MIR397a, AT3G29641, ROPGEF3, AT5G52050, CLH2, AT3G57460, AT5G14690, PAP7, AT3G13980, p24delta5, AT2G43230, TPS4, AT1G35350, AT2G14200, AT1G66190,
AT4G08640, AT3G14060, AT2G02430, AT4G38552, AT5G16920, AT4G03290, AT3G56230, AT1G19320, AT2G29790, BCAT-1, SCL3, PDF1.5, AT2G34080, BGLU11, MBD1, AT2G26030, AT5G35575, CYP705A4, AT5G20440, NUDT10, AT5G32975, MIR167c, AT1G20735, AT4G27570, AT3G28370,
AT1G23560, PRK2A, AT4G35670, AT3G12420, ARV1, AT5G23413, AT1G48953, AT1G42703, AT3G15220, AT2G27228, AT2G32360, XW6, AT5G35805, PATL1, AT5G18030, A/N-InvF, AT1G53705, AT5G02640, AT3G49060, AT1G31760, ASHR2, AT5G38710, AT3G02125, RLP47, TOP6B,
AT1G35320, AT2G44670, AT3G45850, AT5G63290, AT3G46730, PSBP-1, AT1G51750, AT1G29520, AT5G05790, CPL1, AT3G59440, AT4G10820, AS2, AT1G01660, AT5G65840, 4CL1, AT2G31550, MPK19, YSL2, TGA6, BGL2, AT3G43230, AT5G22470, AT4G11040, ATL63,
HOL2, ROPGEF2, AT5G03920, AT1G78720, AT5G59600, ARR9, LUL2, AT1G61330, AT3G46050, AT3G09375, AT1G32970, AST91, AT1G31300, AT1G29320, AT2G41330, CYP83A1, AT1G10340, AT1G06900, TPPD, AT5G20700, AT2G21680, CDG1, LHB1B2, GLYI8, PLDEPSILON,
AT3G48209, AT3G24490, AT1G65570, AT3G10585, AT2G17160, AT3G63450, AT2G25790, AT2G43240, PDCB4, SOS2, AT4G39290, AT5G61710, AT1G60300, AT1G26970, AT5G33370, AT1G78882, AT3G43310, PHV, AT5G56452, AT1G58122, AT4G06487, PnsB5, AT3G04200, AT1G44080, AT4G35240,
BGLU15, AT3G23350, AT5G61510, AT3G19430, TRXF2, bHLH39, LBD10, GIP2, RIC10, AT1G53640, AT4G05495, AT3G49440, AT5G53700, AT1G26400, ABCI9, AT4G21780, MC9, AT3G63233, AT1G25550, AT3G24780, BEL1, AT5G16960, CYP702A2, AT3G11673, AGB1,
GLN1.3, PSBY, CIPK23, AGO5, AT3G63510, AT1G49260, AT4G01150, AT4G04980, AT1G24110, MOS6, AT5G28605, AT5G53780, AT5G25040, RLP1, AT5G53710, AT5G35111, AT4G31620, AT4G09130, AGL82, AT2G36695, CYP707A1, NEF1, AT1G53010, AT2G08986, PAP25,
AT5G21280, AT5G61750, NAC049, OZF2, NSP4, RBOH F, CYP71B24, HSP70, AT3G15280, AT3G06990, AT2G01560, AT1G14390, PLL3, AT2G26130, DRP4A, AT5G55520, AT5G58840, AT4G38940, AT1G76780, AT2G24760, AT1G33600, AT1G13195, TFIIB, TDX, AT4G31830,
C4H, AT4G18630, AT3G31395, AT3G05540, AT2G15740, AT3G22560, AT5G06520, XTH18, SWEET10, AT2G40680, ARI13, AT1G57690, AT1G18130, AT1G33000, YUC1, HINT3, NAC042, AT3G16370, CuAO1, AT1G06340, EXLA3, AT1G72620, AT1G55265, TOPP9, AT2G33300,
AT1G01453, AT4G19110, LCR31, MYB83, AT5G42677, AT2G33720, OPT6, ABCG31, AT2G35382, CRP4, AT4G05340, AT4G03370, OFP4, AT3G58877, GDPD3, AT1G03390, AT5G50230, SUMO2, AT2G24160, AGL97, AT1G23000, AT3G53550, AT5G56390, AT4G31680, SRS7,
EBS1, PYK10, AT1G30845, AT3G17270, AT2G18480, AT4G22960, GNL1, VOZ1, BLH3, EGL3, AT2G36690, AT4G06565, AT3G44960, SHM1, ENDO5, AT3G23360, AT3G05610, ADAP, CCR1, AT1G22290, AT1G22060, AT1G26720, RBOHA, AT3G52330, AT4G35660,
SERAT2;1, CYP94B3, AT1G48980, BUD2, AT4G27290, BGLU5, AT5G28524, AT1G28570, CYP71B27, AT5G54661, AT1G74410, UPL4, AT4G19770, MEE16, AT3G60238, AT3G20975, AT3G12540, AT3G15040, AT5G55150, AT3G25550, ABCB12, AT5G23180, AT4G34480, AT5G61090, AT1G22350,
AT1G33670, CYP71B33, AT5G38310, AT3G54804, TBL43, CEJ1, AT1G68490, AT4G08695, AT1G52110, EXPA8, AT2G16810, AT3G15350, AT2G19460, AT1G23510, CYP705A16, SULTR3;5, AT5G43403, CYP709B2, AT3G43090, AT3G05390, HDG4, AT3G33005, AT4G19980, AT1G68330, APR2,
AT2G34610, AT3G26460, AT5G42850, AT5G54210, MYB17, UGT74F1, BGLU16, AT2G23060, GDI, UGT84A4, AT1G13880, AT4G05240, CYP706A3, AT5G62460, AT2G16050, GGPS4, sks4, AT5G09570, BGAL8, FMO GS-OX1, AT2G33280, AT5G46510, AT5G65300, TBL11, AT3G07810,
GIK, ACS5, AT1G07850, HVA22G, MAPKKK15, AT4G22758, AT5G49770, AT5G16240, CDKC;1, AT1G52560, UGT75B1, AT1G09580, RLP43, AT5G51195, AT1G64035, AT1G66110, AT1G30320, bZIP42, AT1G34110, AT3G43930, AT5G14090, AT2G40450, AT1G71370, AT2G02030, AT2G42460,
ALPHA DOX2, AGT, AT1G29140, GH3.17, AT2G14550, WOX14, AT3G26880, AT1G27560, AT1G28250, AT2G30310, AT5G54400, AT1G23040, GATA9, AT2G11778, AT5G28310, AT3G11285, AT3G45310, AT2G29060, AT2G18860, AT3G10320, AT5G22760, AT1G36730, AT3G57790, EXO70H5, CBF4,
PHB4, GATL5, AT5G22310, AT3G21310, AT1G56040, AT5G18350, RHS13, sks16, AT1G43000, SYP31, AT4G16190, AT1G31390, AT1G49390, AT1G63540, AT3G21680, AT1G56130, VSR2, DES-1-LIKE, AT1G56710, AT4G19970, MES10, AT2G38950, SPK1, AT3G04750, AT3G59350,
AT3G45790, SLAH2, AT3G46070, AT3G20510, AT5G52480, AT2G37800, AT1G04670, AT3G25640, AT3G58390, AT3G26990, scpl23, GGPS2, GPAT4, AT5G23390, SUS1, PUT1, GLL22, AT5G53770, AT4G19920, GSTU14, AT1G55050, HA4, AT1G53930, CYP711A1, AT5G28280,
STH, AT5G18407, AT3G55550, AT4G15610, AT4G15430, MYB81, AT3G49400, AT1G64680, AT3G60750, AT1G14710, IAA19, AT1G49610, AT1G33925, AT2G13500, AT1G06020, AOX1B, AT1G28080, EIF4A-2, ABCG11, AT3G32930, AT2G24130, AT2G43930, AT3G45560, AT4G33890, AT3G19400,
CSD2, MIR776, AT3G43622, AT1G33030, AT3G48515, IBH1, UGP2, AT1G17744, CYP86B1, PAE1, AT2G28090, INO80, CDPMEK, AT4G25300, PLL5, AT2G04260, LARP1a, PAP14, ABCB13, AT4G23960, AT4G14610, AT3G14517, AT4G28570, AT1G53625, NAC086,
AT5G38210, BZIP25, LYK4, AT1G12850, AT3G57020, AT5G58412, AT5G01734, TSBtype2, CYP71B17, AT4G06635, GOA, XTH21, NAC075, PPDK, AT4G19460, GGH3, AT3G27150, CYP83B1, AT5G64341, AT4G37860, AT1G70110, ENODL20, DAZ2, AT1G09410, BR6OX2,
CYP96A5, chx28, NF-YA10, AT3G01660, AT1G28590, NCED4, TIN1, RBCS2B, MDO1, HIR1, AT1G33740, AT3G05746, AT1G23250, AT1G55615, NLP7, AT3G48390, AT3G61720, ATCSLA15, ROPGAP3, AT1G66920, AT1G15920, AGL102, AT3G60420, WPP3, AT4G24780,
XI-I, AT1G54230, AT2G39490, AT4G18110, TTN1, ATG6, AT1G62520, VPS28-1, AT2G24140, PPa5, CYP81D6, AT1G02670, AT4G18255, CDEF1, AT2G02400, UGT78D3, GPAT2, AT5G17500, TPP, AT4G29450, LOG4, AT5G38620, AT3G60176, AT4G34320, AT2G19880,
AT3G22540, AT1G60010, AT2G15910, LCR76, AT1G24430, AT2G19220, SAUR19, cwINV4, AT1G48670, AT3G13825, AT3G13845, WAKL6, AT3G03000, UBC26, MYB70, AT1G23530, AT5G38810, AT3G20360, FH3, AT3G53980, AT1G23037, AT3G18900, AT3G27870, AT5G61390, AT2G17170,
CSLD4, AT3G24710, CYP71B21, AT2G42360, AT5G22730, AT3G21570, AT3G25510, MIF3, YUC7, AT5G12300, RTM2, AT2G01913, AT1G10385, ERO1, AT5G49760, AT1G22670, AT3G51400, AT1G31530, PAR1, ABCB2, AT4G17990, AT3G24240, AT1G10040, HBT, GALS3,
UGT76E1, AT4G35510, AT5G58880, CPK25, GSTF4, PDLP4, AT5G63087, AT2G16960, AT1G13940, CSLB02, PSAH2, AT1G13970, AT5G34846, CRK5, AT2G18570, AT1G32390, AT5G37175, CYP87A2, AT5G38490, AT1G21975, AT4G00160, SPL5, AT1G45140, NAC024, GSTU25,
AT1G11860, AT1G18490, AT2G39690, LOX4, FLP1, AT4G21437, AT2G22200, AT1G36550, AT1G76050, PSEUDOSRKA, AT4G20840, AT1G57670, TBP1, AT3G63320, AT4G27300, AT3G51870, AT1G05615, AT5G41620, AT3G61290, CLPS5, AT1G73350, AT4G19450, EXPA10, AT1G66540, MORF4,
AT5G54300, AT1G75600, AT5G52450, AT2G04150, NSP3, NIMIN1, AT2G33855, AT5G24940, ATDUF1, AT4G00600, BGAL15, AT1G16680, AT5G28190, CRR28, AT3G18180, AT5G52270, AT1G36936, AT5G48510, YUC2, MAP65-9, AT1G35760, AT3G05155, AT1G50870, AT1G62310, MAPKKK17,
HEMA3, CHI, AT1G36070, SRF5, AT5G64230, AT3G60920, LPR1, AT5G17720, AT3G11415, AT1G20100, EDA36, AT5G03330, AT4G07950, AT2G14980, AT4G35030, NTRC, RPS4, CYP71B5, AT1G05675, CTF2B, AT1G78620, AT1G66500, AT1G71360, AT4G22754, AT4G29780,
CYP79C1, CYP78A10, UGT76E12, AT1G11990, HCF173, TET6, UBC10, TXND9, AT1G29490, AT1G20940, FLS5, SPPL5, AT1G73040, CNGC13, AT1G70030, AT1G05700, ZFN2, AGL8, AT5G26130, AT5G23870, CYP82C3, GL2, AT4G17140, OCT3, AT5G23510,
NF-YA7, AT1G29500, AT1G64320, AT5G18450, AT1G63100, AT3G43250, PP2C52, MES9, AT4G31470, AGL94, CPK17, AT5G43420, ADR1-L2, GAUT2, BGAL14, AT1G73490, AT1G80540, AT1G05270, MYB107, AT3G28420, TIM17-1, scpl10, AT1G53070, MC8, SBE2.2,
NAC064, AT5G18950, PnsL1, SIP4, AT1G21220, CYP96A1, AT3G56080, AT1G16770, RUB3, AT1G69030, GulLO7, AT2G20720, AT2G05910, AT3G49051, GATL7, AT4G39860, RBK1, RLP31, AT2G28130, RRP4, AT4G33810, AT3G57540, SERAT1;1, KCS1, AT1G48830,
AT2G42350, MGL, AT5G59070, DEG3, SK6, ROPGEF11, AT3G05130, AT3G24750, AT4G37420, CYP702A3, AT3G01410, AT2G43700, AT1G77730, AT3G20700, SAG21, AT4G11175, AT1G32680, AT4G31180, AT1G52490, AT4G33290, AT3G24580, AOX2, AT3G23480, AT5G44760, AT3G24460,
AT4G02800, AT2G20670, AT5G05890, AT3G45570, AT3G45935, RR19, TOC75-I, AT1G31870, AT1G10530, AT2G20030, EIL2, CCD8, CSLG1, AT2G39020, APS4, ZAT7, AT5G51670, TBL19, FBW2, AT5G56990, AT2G24310, ELP, GDH1, AT3G32925, PHO1,
bZIP3, OFP1, AT1G19560, PSBR, CRK38, BLH11, AT4G26540, AT1G72460, AT3G12710, AT1G28700, FUS3, AT5G13370, AT1G14240, AT4G19910, ETC1, AT2G12660, CIL, AT1G19160, AT1G02570, AT2G38646, AT3G16175, AT1G55450, AT1G77020, AT5G54560, AT1G42300,
AT5G60720, CHX10, FRUCT5, AT4G05310, TK1b, AT1G16858, AT2G27770, AT1G36110, AT5G11140, AT2G26850, AT2G29770, PCFS4, AT3G05150, PSAH-1, TBL26, NF-YB8, AT3G32387, AT2G36770, PLC2, AT1G09812, AT1G21290, ATG8H, AT5G63690, AT1G43600, ASN3,
AT4G07460, AT5G24740, AT1G80831, ABCG35, AT1G46984, AT1G30130, AT5G27140, AT3G21755, AT1G53180, AT5G19540, AT2G39300, AT5G50190, AT4G20290, AT3G05602, AT1G22420, AT1G24212, AT5G40880, AT3G62630, CESA6, AT1G76380, AT4G32785, AT2G42860, AT3G48510, AT1G50930, AT5G64342,
AT4G19740, AT4G21250, AT4G13680, AT4G15720, AT3G58330, CRL, AT3G49800, GLP4, ATL8, LCR56, AT5G14011, AT3G08762, AT3G21590, LQY1, AT3G28580, CLE11, AT5G37650, AT2G12646, AT5G34864, AT2G02890, IDD4, PYE, AT2G16760, AT4G05071, AT2G28085,
CYP71B14, KCS5, AT5G13130, ORC5, APX3, EMB2423, AT4G32440, G3Pp3, CPK29, AT4G22770, RLP9, AT1G73602, PKp3, AFP3, AT5G10730, AT2G28270, AT1G26911, AT3G57950, AT5G40040, AT5G44260, AT4G31150, AT3G60340, AT2G46940, AT4G09940, AT4G25930,
CPL5, AT3G01690, AT3G31970, AT5G39863, cdc2cAt, ERF2, SYD, ACR3, AT1G55830, AT2G47670, MP, AT1G07710, AT1G18390, AT2G35470, AT5G36260, AT1G51000, AT3G59340, AT5G26692, AT5G57080, SRO3, AT5G38700, RLP21, AT3G45480, CTL2, HB-8,
AT1G33550, PAD4, AT1G19230, RAP2.4, AT1G59550, AT5G43560, AT3G44605, AT1G14040, AT4G00895, BOR5, SEC15A, SQE2, AT3G06640, PLIM2b, SDP6, AT4G09120, AT4G01290, AT3G42835, AT2G15765, AT2G01920, OFP7, AT1G70550, YSL1, AT2G25200, AT2G14690,
AT2G40230, RBP1, ALA2, AT1G43630, AT5G38020, COL5, AT3G54800, AT2G23870, AT3G43870, AT5G54930, PORA, IGMT1, AT4G06570, GLR1.3, AT5G57040, AT1G74940, AT1G11410, AT4G33230, PSD3, AT5G24100, AT1G19110, RTFL9, AT4G13230, AT5G46270, AT1G30860,
ATBRXL2, KP1, CKB4, AT1G15450, AT3G58230, MIR852, AGL20, AT2G32820, AT4G19520, AT3G57250, AT3G30280, AT2G43460, AT1G76370, WRKY23, AT2G18190, NTL, AT5G24879, AT5G63410, AT3G31950, AT2G44230, ARI5, AT5G04390, AT1G44191, ACT4, AT5G05282,
ATPUP20, AT4G10070, AT3G02120, AT1G26620, NDB3, AT3G22340, AT1G08790, RR17, AT4G16230, CCD7, CEL5, AT5G43830, ABCC4, AT4G11580, AT5G36190, CYP71B10, AT1G22600, AT2G46150, AT3G58030, BGAL9, MTO2, IDD16, MLO14, AT4G33620, AT3G42180,
CLE9, AT5G61280, GDC1, AT3G07250, AT5G17580, AT5G18525, AT1G57790, AT1G12460, AT3G62370, CRK2, SHV2, AT4G00560, AT5G13920, GATB, AT2G16840, AT1G51810, CYP705A23, AT1G51900, SVB, AT2G31210, BBX16, AT1G04500, AT5G05350, AT2G32750, AT5G54240,
AT5G48740, AT1G04810, ABAP1, AT3G20850, RLP5, AT4G30400, AT5G52490, CNGC19, AT3G50290, AT2G23390, AT4G01960, AT5G50175, IP5PII, AT5G61260, UMAMIT14, AT2G28970, MRLK, AT5G52901, AT4G32760, LAF1, AT2G38500, AT1G11330, HHP1, BAT1, AT5G46310,
AT3G23760, ABCC1, WRKY26, AT5G56880, AT5G30490, AT2G14110, AT5G28050, BOP1, AT3G43670, AT4G28780, AT1G49280, CNGC11, AGL95, AT3G52490, ARV2, AT5G66260, AMT2, AT2G05430, AT1G30700, AT3G04590, TOPP8, U6-29, AT5G39230, PSB28, AT5G28145,
AT2G33180, AT4G39140, AT1G62090, AT1G66830, BAM6, AT2G38410, WRKY61, AT5G54950, AT5G37220, BIM2, BGLU10, AT3G18170, ROPGEF9, AT2G11640, AT1G51840, AT4G28430, AT5G19630, GATA20, ACS9, IRE1-1, 4CL5, XIP1, OVA6, AT5G59305, IAA33,
AT4G14060, AT1G03440, ARI6, AT3G45525, PP2-A8, KCS19, AT3G43180, AT4G16640, AT5G42505, AT4G04423, EXPA17, PHT1;6, AT2G38100, AAP3, GLU2, HDG1, AT1G72490, AT1G48610, AT5G52880, AT5G07820, UGT73D1, SCP2, AT3G22410, TRE1, AT1G17340,
PERK14, AT3G11500, AT3G50400, AT5G27220, AT5G31821, AT3G06530, AT3G13010, AT5G66950, AT1G04360, AT5G16453, AT1G11620, AT5G08695, AT1G32172, WVD2, ABCB3, VSR6, AT5G65660, AT1G14048, AT5G08270, PGSIP3, UPS4, AT2G44120, AT5G37140, AT3G27400, MDP40,
AT1G09640, AT1G10020, AT4G25940, AT4G12690, AT1G19020, OCT5, AT2G24460, AT3G58210, SWEET12, LRX1, ANNAT3, AT5G51320, CSLD1, AT2G11140, AT5G67385, AT1G57810, NAC053, NRT1.8, KT2/3, AT1G70250, GSL09, STP11, AT4G04547, AT4G00780, AT4G15630,
AT3G53810, AT1G27860, AT5G51360, PUM20, CDS5, AT1G03230, AT5G45840, AT1G26680, AT4G20040, AT5G08010, RLK, DOF1, AT3G58360, FRA1, HSFB2A, GA2OX8, UGT84A3, AT3G24210, AT5G28620, AT5G26330, ABO1, SKOR, AT2G35480, IQD26, AT2G16520,
MYB74, AT5G34841, ARFB1A, AT2G27270, AT5G33050, AT3G01319, MEE20, AT3G03920, AT1G20920, AT2G17670, AT2G26750, AT3G16660, AT2G38790, CASP2, MYB68, AT3G43251, NERD, AAE12, AT1G13200, AGL51, AT3G20200, PSAG, AT3G11380, AT5G53451, AT4G11970,
AT1G66660, AT3G58820, AT4G00390, A7, AT5G35753, AT4G22940, AT2G17043, AT5G41310, PME61, GAD5, AT3G01030, AT1G63220, LATE, AT1G33290, AT1G29460, AT1G54890, OPT7, PAB3, AT3G18260, NAC3, AT3G30160, SYP125, AT3G01630, AT2G24560, CPK16,
AT1G08340, BGLU46, AT3G57680, AT5G17590, AT1G13630, AT3G56050, TGA7, AT4G27720, MEF18, AT4G26580, AT3G45500, FACT, TRP1, TAT7, AUX1, NPY4, UGT76C1, PGR7, AT3G31068, AT1G21330, SBP3, AT5G09560, AT1G71000, GPAT5, FRS10,
WNK9, AT4G37710, APRR4, AO1, PDE247, AT3G20690, XIJ, DIN9, AT5G53680, AT4G30260, ABCA4, RXF12, AT3G15240, AT1G61880, AT4G13100, DTA2, AT3G15115, AT5G21030, AT5G28295, ATL43, AT1G66860, AT3G50180, AT5G16500, CIPK19, AT2G32235,
AT5G47150, AT3G13590, AT4G13505, ALPHA-SNAP1, UMAMIT35, RGP3, PAB1, AT4G09100, AT3G63290, AT2G32350, AT1G54600, AT1G69480, NAC069, AT5G28880, MLO6, AT1G30250, AT1G14120, BGAL4, AT2G20590, MYB49, ENODL9, AT2G15640, AT2G12475, AT5G33420, AT5G52882,
AGL23, AT4G15990, WAKL1, RWA1, PIF7, UNE14, SIG4, AT1G36360, AT1G36880, BGLU29, GPAT1, EMB3123, AT1G15850, AT1G07280, RUL1, AT3G09020, AT5G11070, ATL1F, PAL3, AT2G11970, AT1G51802, AT3G22133, LCV3, AT1G61660, EMB2771
